Organism: Homo sapiens
Source: ChEA3 tissue library, hematopoietic
Content: genes co-expressed with the factor in samples of this tissue

Co-expressed genes (300):
RP11-163O19.10, AP002414.1, IGKV2D-38, MKNK2P1, RP11-576N17.6, TRBV15, TBC1D3P4, ZNF350, AKAP8P1, CTD-2550O8.5, RP11-288D15.1, KATNBL1P6, OR5D2P, RP11-589C21.2, CYCSP41, KRTAP4-5, TRAPPC2P4, RP11-119F7.6, RP11-321E2.11, RPS29P13, RP11-701B6.1, AC005539.2, RP3-497J21.1, OR10AE3P, RP11-686D22.2,
FABP12, LCK, TBC1D2B, PSD4, CDC42EP3, CXADRP1, RP11-170N16.2, PRPF39, NT5C1A, CH17-125A10.1, TTC21B, GCHFR, OR5J2, CDK11B, PLAC9, MTND4P20, CRIPTOP4, MRPS35P3, PEPD, GSG1L2, DUS1L, UBE2V1P5, CPO, RP11-528A4.3, TCEA1P1,
RP11-419L20.2, GLUD1P3, OR5J7P, ICA1L, BTG4, RSAD1, RP11-294C11.7, NOL12, AP000304.12, SYNCRIP, FAR1, DPRXP5, IL17REL, HOXD13, CCNK, RP11-349G13.1, KB-1073A2.1, RP11-325K19.6, NOTCH2, OR7M1P, EPHA4, GAPDHP26, MNT, BTF3P15, FAAH2,
SNRNP27, RCVRN, AL589743.1, PAX7, GLRXP1, DNAJB9, CAMK4, MYH2, AC010412.1, AC022405.1, ANAPC1P1, LRFN1, FADS2B, LINC02881, RPL30P12, RP11-395G17.1, RP11-507M3.1, OTOG, AC073869.2, KRT3, CTB-113I20.1, YES1, RP3-468B3.4, HYAL6P, RAB43,
RP11-455B2.9, RPL39P6, TMX2P1, OR4K5, FAM162B, RP11-434D2.10, DCST1, SERPINB9, PODXL2, PCDHB17P, U51561.1, AC012671.2, RHBDF2, NUDT19P5, NOD2, NBPF12, SNF8, AC004987.9, TADA2B, SAGE4P, RP11-17E4.1, SCNM1, RP11-736K12.1, OR6L2P, C1QL4,
RPL32P3, KIF1A, CICP16, ISX, HNRNPA1P69, RPS23P6, CCR8, RP11-248B24.5, IMPG1, NECAB2, RP11-459O16.7, PTX4, GLDCP1, NPM1P2, DAND5, SPHKAP, TRBJ2-5, CCDC6, RP11-474O21.2, NEURL3, CTD-2287O16.3, EEF1A2, SAR1AP3, PYDC2, RNF152P1,
EEF1A1P3, TRBV7-3, LRR1, PANX2, AACSP1, TAF9BP2, OTX2, EIF3B, ENPP7P7, RP11-96C23.12, LYRM9, RP11-927P21.6, POLR3E, CTD-2309H9.4, C2CD4C, MTX1, TMSB4XP2, RIOK2, CCM2L, WDR87, PANK4, DUSP9, HADHAP1, ACTR1A, P2RX6,
LONRF2P2, DNAJA3, SOX2, CAD, CYSRT1, RPL23AP76, TSEN2, GS1-111G14.1, GOLGA2P7, RP11-746P2.3, SOX14, H2AC12, TUBB2B, RP11-146D12.6, RP11-327I22.3, AC105052.1, NFXL1, AKT2, ACSS2, SULT6B1, DNM1P38, EMILIN3, RPSAP53, VAX2, HSFX1,
DDX43P2, MGAT4EP, RP11-488L18.6, POU5F1, B3GAT3P1, TMX2, GAPDHP24, ATAD3A, CHRNG, SEC63, SHISA3, ATG14, PALM3, RPS11P1, SRP54, COL2A1, CHMP7, PEG10, TRBV5-3, TEX19, SLC7A3, FAIM2, AC090945.1, AC009014.3, SMARCE1P5,
RASSF3, TSSC4, NKX6-1, LINGO1, OVOL3, FASN, GBX1, FAM131C, RIMS4, TYRO3P, SPCS3, GPC3, CHAMP1, RP11-557C9.1, HOXC13, ALG11, GNG13, CLN3, TOMM40, GAPDHP71, CDH24, CEP295, RHOXF2B, CCDC178, SMIM10L2A,
SPTBN2, BLTP2, UCHL1, RP11-480I12.9, NKX2-2, RP11-498M14.1, PNPLA3, IL7R, BTG3P1, PLAAT1, TLR12P, RP1-73A14.1, CNOT8, FAM166AP7, SOX21, HSPA9P1, ZNF789, RAD51AP2, ELOVL2, NDUFB4P5, RP11-435I10.5, PRIMA1, ASPNAT, COPS9, NDUFB4,
TMEM59L, KCNS3, VENTXP6, MDN1, THAP2, RP11-568G11.5, RP11-1H8.1, DOT1L, CCDC85C, PRSS12, SRRM3, CTD-2547E10.5, KRT9, OR7E26P, TMEM101, IPO4, AC138517.4, GRM8, ATP5MC1P7, RP11-178C3.8, GPC4, PLCG1, CAMSAP3, NALF2, DPYSL5

Transcription factor: FOXN4 (forkhead box N4)
